GO term: cellular bud neck split septin rings
Species: Candida tropicalis MYA-3404
Database: Gene Ontology annotations
Description: Two separate septin rings that are formed from the septin collar at the time of cytokinesis in cells that divide by budding. These two rings are thought to delineate a special compartment in which factors involved in cytokinesis are concentrated.
Identifier: GO:0032177
Parent terms: is a cellular bud neck septin structure; is a cleavage apparatus septin structure; is a split septin rings
Aspect: cellular component
Evidence codes: IEA electronic annotation

Genes annotated directly (1):
- BNR1 (Bnr1p): located in, IEA
